Organism: Mus musculus
Source: Gene Ontology annotations
Aspect: biological process
Evidence codes: IBA biological aspect of ancestor; IDA direct assay; IEA electronic annotation; ISO sequence orthology

Genes annotated directly (3):
- Tars1: involved in, IDA PMID:12060739; IDA PMID:29579307; IEA; IBA; 1 more
- Tars2: involved in, IEA; IBA
- Tars3: involved in, IDA PMID:29579307; IEA; IBA

GO term: threonyl-tRNA aminoacylation
The process of coupling threonine to threonyl-tRNA, catalyzed by threonyl-tRNA synthetase. The threonyl-tRNA synthetase is a class-II synthetase. The activated amino acid is transferred to the 3'-OH group of a threonine-accetping tRNA.
Identifier: GO:0006435
Parent terms: is a tRNA aminoacylation for protein translation
